Pathway: tenoxicam pharmacodynamics pathway
Species: Rattus norvegicus
Database: Rat Genome Database Pathway Ontology annotations
Description: The pathway of tenoxicam-target interaction and of the biochemical or physiological responses to drug. Tenoxicam is thought to inhibit cyclooxygenases and thus block prostaglandin synthesis. Genetic variations can cause differences in the response of the organism to the drug.
Identifier: PW:0001795
Parent terms: is a tenoxicam drug pathway
Evidence codes: ISO sequence orthology

Genes annotated directly: ISO from SMPDB (27):
- Cyp2j4 (cytochrome P450, family 2, subfamily j, polypeptide 4)
- Cyp2c79 (cytochrome P450, family 2, subfamily c, polypeptide 79)
- Prxl2b (peroxiredoxin like 2B)
- Pla2g4b (phospholipase A2 group IVB)
- Lta4h (leukotriene A4 hydrolase)
- Ggt1 (gamma-glutamyltransferase 1)
- Tbxas1 (thromboxane A synthase 1)
- Alox15 (arachidonate 15-lipoxygenase)
- Ltc4s (leukotriene C4 synthase)
- Ptgis (prostaglandin I2 synthase)
- Cyp2u1 (cytochrome P450, family 2, subfamily u, polypeptide 1)
- Ptgds (prostaglandin D2 synthase)
- Ptgs1 (prostaglandin-endoperoxide synthase 1)
- Cyp2e1 (cytochrome P450, family 2, subfamily e, polypeptide 1)
- Cbr1 (carbonyl reductase 1)
- Ptgs2 (prostaglandin-endoperoxide synthase 2)
- Cyp4f18 (cytochrome P450, family 4, subfamily f, polypeptide 18)
- Alox5 (arachidonate 5-lipoxygenase)
- Alox15b (arachidonate 15-lipoxygenase, type B)
- Cyp4f6 (cytochrome P450, family 4, subfamily f, polypeptide 6)
- Ephx2 (epoxide hydrolase 2)
- Gpx1 (glutathione peroxidase 1)
- Ptges (prostaglandin E synthase)
- Akr1c3 (aldo-keto reductase family 1, member C3)
- Alox12 (arachidonate 12-lipoxygenase, 12S type)
- Alox12b (arachidonate 12-lipoxygenase, 12R type)
- Cyp2b3 (cytochrome P450, family 2, subfamily b, polypeptide 3)
